Organism: Homo sapiens
Source: Probes & Drugs

Targets (4):
- CARM1 (coactivator associated arginine methyltransferase 1): biochemical pActivity 4.29
- PRMT1 (protein arginine methyltransferase 1): biochemical pActivity 4.82
- PRMT6 (protein arginine methyltransferase 6): covalent; biochemical pActivity 5.0
- PRMT8 (protein arginine methyltransferase 8): biochemical pActivity 4.64

Compound: PD170350
